Organism: Homo sapiens
Source: Enrichr library Rummagene kinases
Set type: gene sets mined from supplementary tables of open-access papers
Resource: https://rummagene.com/

Genes (80):
FGF19, GMPS, FAT1, FANCG, FBXW7, FXR1, GATA1, FANCD2, GKN2, ERBB3, GSTM5, FANCA, FANCM, FAS, FGFR2, ERBB2, GPS2, EPHA5, G3BP1, FANCL, FAT2, H1-4, GIGYF1, GSK3B, ERG,
GSTM1, HDAC4, GNA13, HCN1, EZH2, EXT2, FGF4, FGFR1, H3-5, ERRFI1, ERCC5, GLI3, FH, FZD1, GRB7, GLI2, GAB2, EPHB6, GSTP1, GATA2, H3-3A, FLCN, G3BP2, GPC3, GLB1L3,
HEY1, FGF3, GUSB, EXT1, HDAC9, GPX1, GNG2, FYN, GLI1, ERCC1, EPHB1, ERCC3, HCLS1, FANCC, AMER1, GAB4, GFRAL, ADGRA2, FGFR3, FANCE, ERBB4, FGFR4, FANCF, HECW1, H1-3,
H1-2, ABRAXAS1, GABRA6, ESR1, ERCC4

Set: PMC10067040-CAM4-12-6488-s001.docx-0-EPHA3 EPHA3
Study: PMC10067040
